Organism: Homo sapiens
Source: Harmonizome dataset CCLE Cell Line Gene CNV Profiles
Set type: cell line
Association: gene-cell line associations by copy number variation of gene across cell lines
Measurement: copy number variation by microarray

High copy number (209):
MARK3, IL10RB, CACTIN, SMIM24, FZR1, CACTIN-AS1, TBXA2R, DOHH, GIPC3, HMG20B, TEKTIP1, MFSD12, PIP5K1C, TJP3, ZFR2, APBA3, RAX2, MATK, MRPL54, DAPK3, MIR637, SNORD37, EEF2, NMRK2, ATCAY,
ZBTB7A, PIAS4, TLE6, DIRAS1, ZNF556, SLC39A3, THOP1, ZNF555, ZNF554, SGTA, GNA15, S1PR4, ZNF57, ZNF77, GNA11, TLE5, TLE2, EFNA2, NCLN, FAM174C, HCN2, POLRMT, RNF126, FGF22, BSG,
NFIC, CELF5, PLEKHJ1, MIR1227, SF3A2, MIR4321, AMH, PEAK3, JSRP1, OAZ1, MISP, PALM, REEP6, ADAMTSL5, PCSK4, GAMT, PLK5, C19orf25, DAZAP1, MBD3, MEX3D, APC2, UQCR11, CIRBP-AS1, CIRBP,
GZMM, PRSS57, CDC34, FSTL3, MUM1, CREB3L3, SIRT6, MAP2K2, C2CD4C, SHC2, LSM7, LINGO3, DOT1L, NDUFS7, RPS15, ATP8B3, GADD45B, PLPP2, LMNB2, TIMM13, TMPRSS9, SPPL2B, MIER2, BTBD2, ANKRD24,
ABHD17A, CSNK1G2-AS1, SCAMP4, ADAT3, KLF16, TCF3, ARHGAP45, POLR2E, GPX4, TMEM259, GRIN3B, CNN2, WDR18, SBNO2, MIR4745, PLPPR3, PTBP1, MIR3187, ELANE, CFD, PRTN3, AZU1, MIR1909, LOC100288123, REXO1,
KISS1R, MIDN, ATP5F1D, EBI3, CSNK1G2, CBARP, STK11, IZUMO4, AP3D1, MOB3A, ABCA7, ARID3A, ONECUT3, R3HDM4, TPGS1, MADCAM1, CIMAP1D, MKNK2, FSD1, SHD, TMIGD2, MPND, YJU2, STAP2, SH3GL1,
MIR4747, UHRF1, KDM4B, MED16, DPP9, DPP9-AS1, MIR4746, UBXN6, CHAF1A, PLIN4, HDGFL2, GNG7, TICAM1, MIR7-3HG, MIR7-3, FEM1A, ARRDC5, PLIN3, LINC00943, LINC00944, LRG1, PLIN5, LOC100128554, SEMA6B, SLK,
ALPG, MIR936, SFR1, COL17A1, FAM157A, MIR609, ECEL1P2, TIPE1, MYDGF, CFAP43, SPMAP2, HS3ST5, CIT, TSPYL1, DSE, TSPYL4, COL10A1, NT5DC1, TPI1P3, ALPP, BCL11B, FRK, ARGFXP2, LINC01002, RHOT1,
ASAP2, MIR632, ZNF207, C17orf75, LUZP6, MTPN, RHBDL3, NOX5, TUBB8

Low copy number (1476):
OSGEPL1 CAND1 PRODH RPSAP52 TMBIM4 LLPH HELB MIR711 COL7A1 UQCRC1 POP5 RNF10 GSTT4 NCR1 FCAR TMEM86B PPP6R1 HSPBP1 PTPRH BRSK1 SSC5D SBK2 SBK3 ZNF628 ZNF784
NAT14 SHISA7 ISOC2 ZNF865 ZNF524 ZNF579 FIZ1 IL11 KMT5C COX6B2 GARIN5B TMEM190 TFPT VSTM1 PRPF31 CNOT3 LENG1 MIR372 MIR373 MIR371B MIR371A MIR516B1 MIR518A2 MIR517C MIR522
MIR521-1 MIR519A1 MIR527 MIR520H MIR516A1 MIR518E TSEN34 LILRB1 LILRA2 LILRA1 LAIR2 LILRP2 KIR3DX1 LAIR1 LILRB5 LILRA4 CDC42EP5 LENG9 TTYH1 LENG8 TARM1 EPS8L1 PPP1R12C IRAK3 MIR4700
UNC119B MLEC COQ5 HNF1A-AS1 HNF1A CAMKK2 ACADS HIGD1C TMT1A LETMD1 TMPRSS12 SLC11A2 KIR2DL3 PHKG2 RNF40 CFAP119 HMGA2 ALDH1L2 HIPK2 TMEM150B DNAAF3 SYT5 UBE2S EPN1 CCDC106
ZNF581 ZNF580 RPL28 TMEM238 MIR4752 LILRB2 CACNG6 MIR523 MIR525 MIR516B2 MIR520C MIR520A MIR521-2 MIR519D MIR526A2 MIR526A1 MIR524 MIR520F MIR520E MIR517A MIR520B MIR518C MIR518B MIR518F MIR526B
MIR1283-1 MIR519E MIR519B MIR519C MIR515-1 MIR515-2 MIR1323 MIR498 MIR512-2 MIR512-1 OSCAR NDUFA3 HNRNPA1P10 TMC4 MYADM MBOAT7 NLRP12 TFCP2 POU6F1 BIN2 MIR518D MIR518A1 MIR1283-2 DAZAP2 CELA1
MIR516A2 MIR519A2 LILRA5 TNNI3 SLC4A8 LINC02389 TBC1D30 MIR548Z MIR548C GNS WIF1 TBK1 XPOT MSRB3 GALNT6 NLRP4 CABP1 OASL SPPL3 P2RX4 TMBIM6 PRPF40B BCDIN3D-AS1 BCDIN3D CERS5
COX14 GPD1 RACGAP1 FAM186A AQP6 AQP5 FMNL3 LOC283332 AQP2 MIR1293 LIMA1 SMARCD1 ASIC1 NLRP13 ZZEF1 U2AF2 DPRX NLRP9 LEMD3 MIR517B MIR520G MIR520D SMAGP LILRB4 NCKAP5L
LMBR1L TUBA1B DHH ANAPC5 SMIM17 ZNF470 ZNF71 LARP4 NLRP7 GP6 ZNF813 CACNG7 CACNG8 MIR935 TPM3P9 TNNT1 SPN FAM30A RASSF3 LRRC4B ASPDH JOSD2 SYT3 EMC10 NR1H2
POLD1 GARIN5A SPIB NAPSA KCNC3 NAPSB MYH14 MORN3 GALP ZNF835 ZFP28 CFLAR HYCC2 CFLAR-AS1 FAIM2 P2RX7 PSMD9 BCL7A DIP2B ZIM2 PEG3-AS1 PEG3 MIMT1 TRPC3 SRP72
NLRP5 NLRP8 LOC284379 MYBPC2 RPS9 FZD7 ZNF808 SLC7A5P1 SP140 CLEC11A GPR32 SNORD88C IZUMO2 SNAR-D SNAR-B2 SNAR-B1 KIR3DL3 KIF5C ZNF845 BIRC8 FAM90A27P VN1R4 DLG5-AS1 RPS24 POLR3A
SETD1B LINC01089 HPD RHOF ORAI1 TMEM120B ZSCAN5B ZNF787 ZNF444 ZSCAN5A ZNF582-DT ZNF583 ZNF667-AS1 ZNF471 NDUFB3 CASP10 ORC2 C12orf43 NIF3L1 CLK1 PPIL3 ZNF324B ZNF446 SLC27A5 PPP1R12A
MMADHC COMTD1 VDAC2 SAMD8 RND3 OTOGL CD109 EEF1A1 SLC17A5 ZNF320 ZNF321P ZNF331 ZNF701 ZNF137P ZNF611 ZNF600 AMMECR1L SFT2D3 SAP130 POLR2D LIMS2 GPR17 MYO7B IWS1 PROC
MIR4783 MAP3K2 CYP27C1 KHDC3L OOEP DDX43 CGAS MTO1 ZNF761 ZNF534 KHDC1 DPPA5 ZNF880 MIR643 ZNF528 ZNF610 ZNF616 ZNF836 PPP2R1A MIR4754 ZNF497 A1BG-AS1 A1BG ZNF837 ZSCAN22
SHANK1 SNORD88A SNORD88B ACP4 C19orf48P KLK3 C19orf81 MIR4789 ZNF749 ZNF17 VN1R1 SUMO1 ZNF347 VN1R2 HAS1 MIR125A MIR99B MIRLET7E SPACA6 FPR1 FPR2 EPC2 SPANXA2-OT1 KLK5 SIGLEC9
SIGLEC7 KLK8 KLK9 KLK12 KLK10 KLK11 KLK14 KLK13 CTU1 KLKP1 KLK4 ZNF175 LINC01530 SIGLEC17P CD33 IGLON5 SIGLECL1 CEACAM18 SIGLEC8 SIGLEC6 CLDND2 C19orf84 VSIG10L ETFB NKG7
LIM2 SIGLEC10 LOC100129083 TRAK2 CASP8 LINC00856 STRADB TMEM237 CDK15 ZNF324 RNF34 ZNF765 ZNF542P SUPV3L1 SRGN VPS26A PBLD HNRNPH3 MRPS16 DNAJC9 PLA2G12B OIT3 P4HA1 ECD NUDT13
FAM149B1 ZNF667 MYOZ1 HERC4 SIRT1 DNAJC12 ATF1 ATOH7 SNORD98 CCAR1 CFAP251 TACR2 DDX21 DUSP13B AURKC ZNF805 ZNF460 KIFBP DDX50 MET DNAJC9-AS1 NEUROG3 FAM241B CARF WDR12
ERVV-1 ZSWIM8-AS1 NDST2 MIR30A MIR30C2 OGFRL1 ZNF503-AS1 FAM135A SDHAF4 TMEM26 CLEC18C WDR33 UGGT1 ERCC3 SP100 SNRPD3 GUCD1 KHDC1L ZNF480 ZNF766 ZNF432 ZNF615 ZNF614 ZNF613 ZNF350
ALOX15 ERVV-2 RPS5 TMEM277P KLK1 SP110 MRLN LOC646862 ZNF584 ZNF304 TRAPPC2B ZNF547 ZNF543 ZNF548 ZNF772 ZNF677 ZNF665 RTKN2 ZNF416 ZIK1 ZNF134 ZNF530 ZNF550 ZNF549 ZNF586
FKBP1AP1 ZNF776 MCM3AP-AS1 LSS ZNF649 ZNF256 KLK6 KLK7 NQO1 NOB1 MIR1538 PPIF MPP4 DNA2 SLC25A16 MIR4676 MIR4282 SYNPO2L MSS51 USP54 PLAU C10orf55 TET1 HK1 LYPD6
DUSP29 ZIM3 DUXA ZNF264 AGAP5 ZNF578 LINC01553 KCNQ5-AS1 EGR2 ADO FAM133CP CISD1 CFAP70 ZNF503-AS2 ZNF503 TYSND1 SAR1A RFPL1S RFPL1 POM121L9P ICA1L YAF2 ZCRB1 LMBRD1 CDK1
DDX19B ZNF816-ZNF321P CAMK2G ZNF816 ZNF702P POFUT4 CHCHD1 ZSWIM8 LINC00472 ZBTB45 SELENOM INPP5J CABCOCO1 POM121L10P ADORA2A BCRP3 GGT1 LRRC75B TOP1P2 PIWIL3 LHFPL7 CATSPERT FBXW4P1 SEC14L2 CCDC157
KIAA1656 RNF215 MTFP1 CRYBB3 RDH13 VPS4A TMED6 NIP7 COG8 PDF TERF2 SNAR-F ZNF415 ZNF160 ZNF8 MACROH2A2 COL9A1 ZNF211 ZSCAN4 ZNF773 ZNF274 ZNF671 COL12A1 LOC100506804 COX7A2
MCM3AP ZNF577 YBEY DIP2A-IT1 NPFFR1 FLACC1 NFAT5 MIR3653 SNORD125 AP1B1 DLG5 ALS2 UQCR10 ASCC2 SF3A1 OSM CASTOR1 TBC1D10A LIF KDM2B MTMR3 PLAC9 TMEM254 DNAJB12 DDIT4
MYPN MCU USP29 NRBF2 AIFM2 ZMAT5 EXOSC6 SMG1P7 ISM1-AS1 TFAM MIR140 LOC100128531 MBL1P EDC4 NRN1L GGT5 SUSD2 SLC12A4 DPEP3 CTRL PSMB10 LCAT ZDHHC14 LOC100506083 DDX19A
FCSK ST3GAL2 SMTN ZNF525 SNORD111 SNORD111B COG4 SF3B3 PLA2G3 SMAP1 SEC24C GLUD1P3 BMS1P4 MIR3928 RNF185 PIK3IP1 PATZ1 DRG1 SLC35E4 SEC14L4 SDC4P SEC14L3 SEC14L6 TCN2 PES1
MIR3200 CES5AP1 ZDHHC8BP LIMK2 MORC2-AS1 MORC2 SGSM1 KIR2DL1 ENKD1 C16orf86 THAP11 NUTF2 PPA1 C21orf58 SGPL1 PCBD1 TUG1 UNC5B-AS1 SLC29A3 ZNF587 MIR1972-2 MIR1972-1 ZNF544 ZNF154 ZNF551
ZNF552 ZNF468 CDC50A HLA-A FPR3 SFTPA2 NIPSNAP1 ZSCAN1 C19orf18 LOC100128398 PCNT NEFH HSF4 MATCAP1 NOL3 FBXL8 EXOC3L1 FBXL9P TMEM208 ELMO3 E2F4 MIR328 FHOD1 PLEKHG4 SLC9A5
TPPP3 CYB5B PRF1 NODAL EIF4EBP2 ANXA2P3 RHBDD3 CABP7 HORMAD2 KCTD19 LRRC36 TERB1 DYNC1LI2 NAE1 CIAO2B CA7 CES4A ZNF418 PDP2 CDH16 RRAD RUFY2 NFATC3 ESRP2 MICU1
ANXA7 ANAPC16 ZNF582 SENP6 PPP3CB PHYHIPL VSIR AARS1 ISM1 UBE2D1 IPMK DYDC2 DYDC1 AP3M1 PSKH1 HSD11B2 AGRP ZDHHC1 SLC38A7 GXYLT1 PLA2G15 DPEP2 TOP3B GOT2 PPM1F
CHTF8 HAS3 MN1 YWHAH-AS1 LOC642361 YWHAH UPB1 ACD PARD6A DUSP18 GAL3ST1 OSBP2 RSPH14 GNAZ GFOD2 CENPT RIPOR1 IL34 SNTB2 DPYD-AS1 ZNF587B CLEC18A THOC5 BCYRN1 ZNF606
SIGLEC12 TRADD B3GNT9 PALD1 GAS2L1 RASL10A EWSR1 ZNF814 EMID1 ZNF417 ZMIZ1-AS1 AP1B1P1 CES3 RFPL2 RFPL3S RFPL3 RTCB CHCHD10 C22orf15 MMP11 VPREB3 ZNF70 DRICH1 CDH5 LINC00920
BEAN1 PHAF1 CBFB S100B BMS1P20 IGLL1 DNAJA2 PSAP SRRD HPS4 TFIP11 ASPHD2 NETO2 PPHLN1 PRICKLE1 DEFB109A RHOBTB1 PAWR PRXL2A MIR4764 VCL MIR3199-1 MIR3199-2 PITPNB TTC28-AS1
SNORA50A SNORA46 SETD6 NDRG4 ATP6V0D1 CHST3 CLDN5 GINS3 LINC00895 ZFP1 SLC7A6 TSPAN15 DDX28 ZNF329 ZNRF1 MLKL LDHD UTP4 ZNF135 ZSCAN18 NLRP11 ZNF83 CARMIL2 MIR138-2 SFTPD
SLC2A11 MIF MIF-AS1 YPEL1 ZNF841 DERL3 TSNAXIP1 RANBP10 MTSS2 TBATA KIAA1671 ZNF419 CAPNS2 MARVELD3 ZNF821 TAT IST1 ATXN1L SNORA70D PHLPP2 SNORD71 TK2 PSMD7 XBP1 CCDC117
HIC2 P2RX6 LRRC74BNL ISX HTR1B P2RX6P SLC7A4 REEP3 SERPIND1 HKDC1 MIR3909 TOM1 SLC5A4 LOC339666 RGL4 POM121L4P C22orf31 CMTM2 CMTM3 CKLF CMTM1 CMTM4 CKLF-CMTM1 ARL2BP CCL22
ASCC1 SPOCK2 HDIP1 MYLK3 VPS35 ORC6 FAM13C ZNRF3-AS1 KAT6B MIR548J CRYBA4 CRYBB1 TRIM28 PSME3IP1 RSPRY1 GABARAPL2 CHST4 ZNF19 ZNF23 TSPAN14 VPREB1 N4BP1 TIMP3 CHST5 MIR4719
PRSS54 SLC7A6OS PHKB UFD1 SMPD3 RFWD3 DUS2 COQ9 POLR2C CCDC102A DOK4 ADGRG1 ADGRG5 CCL17 CIAPIN1 CRYBB2 FA2H TANGO6 PRKCG MIR301B MIR130B MT3 MT4 BBS2 MT2A
MT1L MT1M MT1E MT1A MT1DP MT1JP MT1F MT1B MT1X MT1H MT1G MT1IP DEPDC5 PISD PEX26 TUBA8 SLC12A3 HERPUD1 ABCC11 RFPL4A SIAH1 LOC100507577 GP1BB SEPTIN5 SEPT5-GP1BB
LOC100506172 HSCB HMGXB4 HCCAT5 CTCF TCF12 CRKL KATNB1 CES2 SLC16A9 LPCAT2 SLC6A2 ASTN2 AP1G1 MBD5 CHEK2 MIR650 PDXDC2P-NPIPB14P DGCR6L MIR1286 KLHL22 RTN4R LRRC74B SNAP29 ZCCHC24
MYO6 MCM5 RASD2 FBXO7 TMEM191A GUSBP11 APOL6 LINC00857 AIFM3 C22orf42 IMPG1 CMTR2 GPT2 ST6GAL1 CHMP2A UBE2M TERF2IP KARS1 ADAT1 STOX1 PRR5 WWP2 USB1 ZNF319 MMP15
CFAP263 CSNK2A2 CFAP20 ADGRG3 C22orf39 MRPL40 CPNE2 APOOP5 CX3CL1 HMGN3-AS1 VAC14-AS1 HMGN3 ABL1 MON1B AMFR NUDT21 OGFOD1 MIR3935 GNAO1-AS1 LOC283856 GNAO1 IRAK1BP1 C16orf78 CBLN1 ZFP90
TBX1 TMEM191C BICC1 FILIP1 DRC7 TMEM170A CCDC6 GLG1 LCA5 TSSK2 ESS2 FAM66A ELOVL4 ZNF74 THAP7-AS1 TCF21 LINC01312 SFI1 ARID5B IRX6 CTNNA3 TMEM254-AS1 ANKRD26P1 JMJD1C-AS1 MIR3662
BCLAF1 MTFR2 B3GAT2 NLRC5 CDH11 TPBG IBTK CNOT1 WDR59 CTRB2 CTRB1 ABCC12 NUDT7 C10orf105 SDF2L1 NUP93 MIR648 FLJ41941 PRR14L COL19A1 EIF3D RIPPLY2 LONP2 CYB5R4 RAB36
PHIP MIR4761 MED15 ITFG1 CLEC3A DHODH CFHR4 CES1P2 DGCR11 GSC2 TENT5A UNC5B SPECC1L SCARF2 SHCBP1 HMOX1 BPIFC APOL5 THAP7 MB LZTR1 TBX18 GRK3 MAT1A MZF1
LINC01010 ALDH8A1 MIAT CETP NHSL1-AS1 IGLL3P CCDC28A CITED2 SP140L SLC2A12 HMGA1P7 LOC100132735 TMEM231 PRMT7 CDC45 MIR1296 SPTLC3 SYCE1L ZNF28 MIR3198-1 VAC14 PRSS35 MRAP2 KIR3DL2 CDH3
COL15A1 SLC35D3 IL22RA2 OLIG3 PMFBP1 MMP2 ATG5 RWDD2A PKD1L3 PGM3 SPMIP8 CFDP1 DGCR5 ADAMTS18 SHROOM4 LOC645434 TTK ZNRF3 SH2D4B ZNF132 SLC5A1 TPST2 CDH8 SEZ6L LOC100131691
ABRACL REPS1 LOC100507462 MYB CNGB1 LOC100130476 COL13A1 LARGE-AS1 LOC606724 SLX1A-SULT1A3 SLX1A SLX1B LOC388242 BOLA2 LOC613038 SULT1A4 SULT1A3 BOLA2B SLX1B-SULT1A4 MICAL3 BID MTRES1 YDJC SIM1 LOC284865
LINC00896 SNAP91 CEP162 PBOV1 CDH1 UBE2L3 POPDC3 CFHR1 NHEG1 LRRC20 LIN28B-AS1 POU3F2 PRMT2 ZNF365 KREMEN1 IRX3 IRX5 CRNDE NT5E PLLP PERP MIR3145 HEBP2 LINC00922 ZDHHC8
LOC388849 TRMT2A RANBP1 MIR3618 CENPBD2P AHI1-DT PDE7B ECT2L DLGAP1 COMT MIR185 HECA TBPL1 TXNL4B TNFAIP3 MIR548W CABIN1 CNTNAP4 SMG1P2 DOP1A VAT1L NDUFAF4 PPIL2 QRSL1 CRYBB2P1
POPDC1-AS1 PRDM1 ADORA2A-AS1 IL20RA LINC01621 LILRB3 FBXL4 LIN28B CRYBG1 ME1 CES5A DGCR2 EIF4ENIF1 CCNC PRDM13 LILRA6 SNHG5 SNORD50A SNORD50B STMND1 ADK MIR1306 MIR4643 RBFOX2 MIR2113
AHI1 UBE3D CYLD LOC643802 SYNCRIP AKTIP TOMM5 HACE1 APOL2 BCL2L13 MCHR2-AS1 CCDC116 MCHR2 COQ3 PNISR MMS22L ARFGEF3 TXNRD2 MANEA PEX7 SNX14 RTN4IP1 KLK2 LYPD6B TSTD3P
KIR2DL4 BEND3 PI4KAP2 MAPK1 DGCR8 CALB2 RPGRIP1L SNX20 NOD2 SALL1 USP18 FBXO10 GJA10 CASP8AP2 APOL1 BCAR1 BRD7 ADCY7 HEATR3 CNEP1R1 SRSF12 PNRC1 PM20D2 GABRR1 FHL5
UFL1 RFPL4B LYRM2 IGLL5 MDN1 FAM229B CCN6 TUBE1 LOC100288974 SH3BGRL2 SEC63 AMD1 GTF3C6 LHFPL6 RPF2 HBS1L SLC60A2 NHSL1 BCKDHB USP45 GPR6 TRAF3IP2-AS1 TRAF3IP2 DDO SLC22A16
MYO18B LINC00919 TOX3 MIR4464 GPR63 FAXC LAMA4 KIFC3 RARS2 SLC35A1 RRAGD CRADD UBE2J1 LINC01590 AKIRIN2 SPACA1 ZBTB24 CD164 SMPD2 MICAL1 PPIL6 PDSS2 NR2E1 OSTM1 ANXA11
HTR1E GSTM2P1 SLC16A10 CGA GRIP1 GJB7 IFNGR1 REV3L CDC40 ARVCF LINC02911 CASC16 SLC25A1 RNGTT APOL3 HIRA CHST6 TENT4B CNR1 MAP3K7 POPDC1 ORC3 SESN1 CEP57L1 FUT9
MARCKS MROCKI CCDC162P HDAC2 ZMIZ1 CDK19 BEND3P3 SNX3 NF2 MAP3K5 SMIM8 PI4KA LRRTM3 HP HPR LOC100422737 DGCR6 RTL10 GNB1L FRMPD1 FYN TANGO2 DIP2A CFAP206 EPHA7
ANKRD6 ASCC3 ARMC2 FIG4 RBL2 MIR3680-1 MIR3680-2 AK9 STK32B ZNF292 APOL4 C6orf163 LINC00222 CLTCL1 NKD1 CSMD1 ANK3 ZNF423 SIGLEC5 TSG1 JMJD1C METTL24 LOC649352 CHD9 AFG1L
TTC28

Set: PCM6
A immortal human blood cell line cell that has the characteristics: Human myeloma cell. (Cell Line Ontology, CLO_0051009)
